Organism: Xenopus laevis
Source: Gene Ontology annotations
Aspect: molecular function
Evidence codes: IEA electronic annotation

Genes annotated directly (2):
- pah.L: enables, IEA
- pah.S: enables, IEA

GO term: phenylalanine 4-monooxygenase activity
Catalysis of the reaction: L-phenylalanine + tetrahydrobiopterin + O2 = L-tyrosine + 4-alpha-hydroxytetrahydrobiopterin.
Identifier: GO:0004505
Synonyms: phenylalanine hydroxylase activity
Parent terms: is a oxidoreductase activity, acting on paired donors, with incorporation or reduction of molecular oxygen, reduced pteridine as one donor, and incorporation of one atom of oxygen
